# ACO2

Organism: Homo sapiens
Source: Harmonizome dataset Pathway Commons Protein-Protein Interactions
Set type: interacting protein
Association: protein-protein associations from low-throughput or high-throughput protein-protein interaction data
Measurement: association by data aggregation

aconitase 2, mitochondrial. The protein encoded by this gene belongs to the aconitase/IPM isomerase family. It is an enzyme that catalyzes the interconversion of citrate to isocitrate via cis-aconitate in the second step of the TCA cycle. This protein is encoded in the nucleus and functions in the mitochondrion. It was found to be one of the mitochondrial matrix proteins that are preferentially degraded by the serine protease 15(PRSS15), also known as Lon protease, after oxidative modification. [provided by RefSeq, Jul 2008] (NCBI Entrez Gene Database, 50)

Genes (801):
AARS1, ABAT, ABCC3, ABCE1, ABCF1, ABHD16A, ACAA1, ACAA2, ACAD9, ACAT1, ACER3, ACLY, ACP1, ACSM3, ACTB, ACTC1, ACTG1, ACTG2, ACTN1, ACTN4, ACTR2, ACTR3, ADAMTSL4, AFDN, AGFG1,
AGR2, AHNAK, AIFM1, AIMP2, AK2, AK3, AKR7A2, ALDH18A1, ALDOA, ALDOC, ALYREF, ANKHD1, ANKRD17, ANP32A, ANP32B, ANXA1, ANXA2, ANXA6, AP2A1, AP2B1, AP2M1, AP2S1, AP3D1, APEX1, APOE,
APP, APRT, ARAF, ARAP1, ARCN1, ARF1, ARF5, ARHGAP1, ARL2, ARPC3, ARPC4, ASB9, ASNS, ASS1, ATAD3A, ATIC, ATP2A2, ATP5F1A, ATP5F1B, ATP5F1C, ATP5ME, ATP5PO, ATXN1L, ATXN2L, BLVRB,
BOLA2, BUB3, BYSL, BZW1, CAB39L, CACYBP, CAD, CAND1, CAPN1, CAPN5, CAPNS1, CAPRIN1, CAPZA1, CAPZB, CBL, CBX3, CCAR1, CCT2, CCT3, CCT4, CCT5, CCT6A, CCT7, CCT8, CD2AP,
CDC73, CDK1, CDK2, CDK5, CFL1, CHCHD3, CHD4, CHMP2A, CHMP4B, CIRBP, CKAP4, CKB, CLIC1, CLTA, CLTC, CLTCL1, CNBP, CNDP2, CNOT1, COASY, COPA, COPG1, CORO1C, CPSF7, CS,
CSE1L, CSNK1A1, CSNK1A1L, CSNK2B, CTSB, CTSD, CTSH, CTTN, CUL3, CUTA, CYCS, DAGLB, DARS1, DAZAP1, DBN1, DCPH1, DDOST, DDX1, DDX17, DDX18, DDX21, DDX39B, DDX3X, DDX42, DDX47,
DDX5, DDX6, DECR1, DES, DHX15, DHX16, DHX29, DHX30, DHX9, DIAPH1, DIMT1, DNAJC7, DNM1L, DNM2, DNMT1, DRG1, DSP, DTD1, DYNC1H1, EBNA1BP2, ECPAS, EDC4, EEF1A1, EEF1A2, EEF1B2,
EEF1D, EEF1E1, EEF1G, EEF2, EFTUD2, EIF2A, EIF2S1, EIF3A, EIF3B, EIF3C, EIF3D, EIF3E, EIF3I, EIF3K, EIF3L, EIF4A1, EIF4A3, EIF4E, EIF4G1, EIF4G2, EIF4G3, EIF4H, EIF6, ELAVL1, ELP6,
EMD, ENO1, EPN1, EPRS1, EPS15, EPS15L1, ERLIN1, ESD, ESYT1, ETF1, ETFA, EXOC3, EZR, FARSB, FASN, FBL, FBXO32, FCGBP, FERMT2, FERMT3, FIS1, FKBP1A, FKBP4, FLNA, FLNB,
FLNC, FLOT1, FSCN1, FUBP1, FUBP3, FUS, G3BP1, G6PD, GABARAP, GALK1, GANAB, GAPDH, GARS1, GART, GLRX3, GMPS, GNAI3, GNB1, GNB1L, GOLGA7, GOT1, GP1BB, GPI, GRB2, GSN,
GSTK1, GSTP1, GTF2B, GTF3C4, GTPBP4, H1-4, H1-5, H2BC11, H2BC13, H3-4, H4C6, HADHA, HADHB, HBA2, HBE1, HBG1, HBG2, HBZ, HDHD5, HEATR1, HEBP2, HIP1, HIP1R, HK2, HMGA1,
HMGB1, HMGB2, HNF4A, HNRNPA0, HNRNPA1, HNRNPA2B1, HNRNPA3, HNRNPAB, HNRNPC, HNRNPD, HNRNPDL, HNRNPF, HNRNPH1, HNRNPH3, HNRNPK, HNRNPL, HNRNPM, HNRNPR, HNRNPU, HP1BP3, HSD17B10, HSD17B3, HSP90AA1, HSP90AB1, HSP90B1,
HSPA1B, HSPA5, HSPA8, HSPA9, HSPB1, HSPD1, HSPE1, HSPH1, HUWE1, HYOU1, IARS1, IDH1, IDH2, IGF2BP1, IGF2BP2, IGF2R, IGHG1, IGKC, IL20RA, ILF2, ILF3, IMMT, INPP4B, INPPL1, IPO5,
IPO7, IQGAP1, IST1, ITGA4, ITGA5, ITGB1, ITSN2, JUP, KHSRP, KIDINS220, KIF2C, KPNA2, KPNB1, KRT1, KRT10, KRT16, KRT18, KRT19, KRT2, KRT6A, KRT77, KRT8, KRT9, KYNU, LARP1,
LARS1, LDHA, LDHB, LGALS1, LGALS4, LMNA, LMNB1, LONP1, LRPPRC, LRRC59, LSM3, LYPLA1, LYPLA2, MACF1, MACROD1, MACROH2A1, MAP2K6, MAP4, MAPRE1, MARK2, MARS1, MATR3, MBNL1, MCM2, MCM3,
MCM4, MCM5, MCM6, MCM7, MDH2, MDM2, MDN1, MED14, MEMO1, MIF, MLH1, MOGS, MRPL19, MRPL43, MRPS23, MRTO4, MSI2, MSN, MTHFD1, MTREX, MUC2, MYBBP1A, MYH10, MYH9, MYL12B,
MYL4, MYL6, MYO18A, NAA15, NAA38, NACA, NAPA, NAT10, NCF4, NDFIP2, NDRG1, NDUFA2, NDUFS1, NDUFS3, NDUFS8, NEDD8, NHERF1, NIF3L1, NME1, NME2, NONO, NPEPPS, NPM1, NQO1, NSDHL,
NSUN2, NT5C3B, NTPCR, NUCLEOLIN, NUDC, NUDT21, NUMA1, NUP155, NUP188, NUP205, NUP210, NUP214, NUP93, OPA1, OTUB1, OXSR1, P4HB, PABPC1, PABPC4, PAFAH1B3, PAICS, PARP1, PARP12, PARVA, PCBP1,
PCBP2, PCK2, PCM1, PCMT1, PDCD10, PDCD6, PDCD6IP, PDHA1, PDIA3, PDIA4, PES1, PFDN2, PFKL, PFKP, PFN1, PGAM5, PGK1, PGM2, PHB1, PHB2, PHF5A, PHGDH, PI4KA, PICALM, PIK3R2,
PIN1, PKLR, PKM, PLCB3, PLEC, PLPP2, PMS2, PMVK, PNP, PPA1, PPIA, PPID, PPIH, PPIL1, PPP1CA, PPP1CB, PPP2CA, PPP2R1A, PPP2R2D, PPT1, PRDX1, PRDX2, PRDX3, PRDX6, PRKAR2A,
PRKDC, PRMT5, PRPF3, PRPF8, PRRC2C, PRXL2A, PSMA1, PSMA3, PSMA4, PSMA5, PSMA6, PSMA7, PSMB1, PSMB2, PSMB6, PSMC1, PSMC5, PSMC6, PSMD11, PSMD12, PSMD13, PSMD2, PSMD3, PSMD4, PSMD6,
PSMD9, PSME3, PTBP1, PTGDS, PTGES3, PTP4A2, PTPN11, PTPN23, PTPRH, PUM1, PUS1, PYCR1, PYCR2, PYGB, QARS, QKI, RAB10, RAB1A, RAB35, RAB5C, RAB7A, RAC1, RAC2, RACK1, RAD23B,
RALY, RAN, RANBP1, RAP1B, RAP2B, RAP2C, RAPGEFL1, RARS1, RAVER1, RBM14, RBM3, RBM4, RBMX, RCC1, RCC2, RFC4, RPA1, RPL10, RPL10A, RPL11, RPL12, RPL13, RPL13A, RPL14, RPL15,
RPL17, RPL18, RPL18A, RPL19, RPL21, RPL22, RPL23, RPL23A, RPL24, RPL26, RPL27A, RPL28, RPL3, RPL30, RPL31, RPL35, RPL36, RPL38, RPL4, RPL5, RPL6, RPL7, RPL7A, RPL8, RPLP0,
RPN1, RPS10, RPS11, RPS13, RPS14, RPS15A, RPS16, RPS18, RPS19, RPS2, RPS20, RPS21, RPS23, RPS24, RPS25, RPS27, RPS28, RPS3, RPS3A, RPS4X, RPS5, RPS6, RPS7, RPS8, RPS9,
RPSA, RRBP1, RSL1D1, RTCB, RUVBL1, RUVBL2, S100A7, S100A8, SAR1B, SARS1, SART3, SCAP, SCRIB, SDCBP, SDHA, SDHB, SEC22B, SEC23A, SEC24C, SEC31A, SEC61A1, SEC61B, SELENBP1, SEPTIN11, SEPTIN7,
SERPINF1, SF1, SF3B1, SF3B3, SFPQ, SHMT2, SIN3A, SLC25A23, SLC25A5, SLC2A1, SLC3A2, SLIRP, SMARCA5, SMCHD1, SNAP29, SND1, SNRNP200, SNRNP70, SNRPA1, SNRPD1, SNRPD2, SNRPD3, SNRPF, SNU13, SNX3,
SPTAN1, SQSTM1, SRI, SRM, SRP14, SRP9, SRRM2, SRSF1, SRSF6, SRSF9, SSBP1, SSRP1, STAP2, STAT5B, STIP1, STMN1, STOM, STON2, STRAP, SUMO1, SUMO2, SUMO4, SYK, SYNCRIP, SYNE1,
TAGLN, TAGLN2, TALDO1, TARDBP, TARS1, TBC1D15, TCERG1, TCP1, TFAM, TFRC, THOC2, TIA1, TIAL1, TIMM44, TKT, TLN1, TMED10, TMPO, TMSB4X, TMX1, TNPO1, TNPO2, TOMM20, TOMM22, TOMM34,
TOMM5, TOMM6, TOMM7, TOMM70, TOP1, TOP2A, TPI1, TPM1, TPR, TPRG1L, TRAP1, TRAPPC3, TRIM23, TRIM25, TRIM28, TTC9C, TTLL12, TUBA1A, TUBA1B, TUBA1C, TUBA3C, TUBB, TUBB1, TUBB2A, TUBB3,
TUBB4B, TUBB6, TUFM, TXN, TXN2, TYMS, U2AF2, UBAP2L, UBC, UBE2L3, UBE2M, UBE2N, UBE2NL, UBL5, UBR4, UCK2, UGDH, UPF1, UTP18, VAMP8, VAPA, VARS1, VASP, VCAM1, VCL,
VCP, VDAC1, VDAC2, VIM, VPS35, VPS45, VPS51, VTA1, WDR1, WDR36, XPO1, XPO5, XRCC5, XRCC6, YARS1, YBX1, YBX3, YES1, YTHDF2, YWHAB, YWHAE, YWHAG, YWHAZ, ZER1, ZNFX1,
ZYX

Link: http://www.ncbi.nlm.nih.gov/gene/50
